layer 4 of FCx
Mus musculus (genes given as human orthologs), Harmonizome dataset Allen Brain Atlas Adult Mouse Brain Tissue Gene Expression Profiles

Set type: tissue
Association: gene-tissue associations by differential expression of gene across tissues
Measurement: gene expression by in situ hybridization

High expression (601):
PPP1R21, TMEM14A, SHANK2, LIN7B, BCAS2, HES5, ZNF43, PPME1, EIF3C, IMP3, UXS1, MARCHF6, METTL3, TRAK2, STAP1, NAPA, OPCML, CYFIP2, ATP1A1, CYRIB, TTLL11, GABRA1, TMEM42, R3HDM4, KLK5,
NT5C, AP4S1, INPP5D, MYO18A, PCSK2, VAPA, NUDT3, ATP8A1, ARPP19, WDR48, UNC50, PRKAR1B, PAK1, TECPR2, INTS7, MELK, SHISA5, PAK5, KRT77, TPPP, FSCN1, ATG9A, ZFAND4, CASC3, DTWD1,
CAMSAP2, CTU1, RANBP3, CACNG3, RAPGEF1, KCNV1, GAPVD1, TRIM44, FAM131B, LRRC4C, ATRX, RAB6A, SORL1, DNAJC14, GATAD2B, OXSM, TNFRSF11A, STARD8, HKDC1, SRPK2, CAPN5, TPR, PPP1R37, RAB11FIP2, ZRANB3,
C2orf69, PSMD8, GOLGA2, NRN1L, BOD1, KATNAL1, CTNND2, DLGAP2, CHRM3, MRPL48, SH3BGRL3, ATOH8, RBM5, CACNB1, BSN, NOL4, BMP1, ITPA, C15orf40, DPP3, HPGDS, TUBGCP6, TXN2, PREX1, MAN1C1,
CDK8, PPP3CA, ZDHHC24, CATSPERZ, KCNH7, HNRNPU, GNL2, CUX2, PRADC1, MAN1A2, DPY19L1, CACNB3, SYTL2, ABHD14A, OIP5, RPAP3, DACT2, EMC4, KCNB1, FKBP15, EVC2, CHMP7, ARIH2, TMEM151A, RAB1A,
DNM1L, PEBP1, ATL2, HSPBP1, IRF2BPL, TRPV2, MLLT3, ZBTB45, ZFAND1, UBE2G1, MYO9A, ARHGAP32, OLFM2, GNRHR, GPR158, ARFGAP2, DNAJA2, VMO1, BRK1, BORCS6, RALGAPA1, GNB1, NCF2, POP5, RELCH,
MRPL38, JDP2, ACSM3, DNASE1L2, G2E3, USP12, DMAC1, CEBPE, LRRC72, UBE2B, ZNF771, DYNC1H1, GSG1L, MAP3K10, PDZRN3, SLC44A3, ZNF25, ANGEL1, IL1RAPL2, ZNF76, EGLN1, TM4SF5, NDRG3, SELENOW, SNW1,
UTP25, STK25, BMF, TSN, RNF146, ACVR1B, RAPH1, FXYD7, GAPDH, MRPS17, IL18, SEL1L, CDC26, ZMYND8, MYH10, BOLA1, CETN1, PPP2R2C, TMEM63C, EXTL1, TRUB2, POLDIP2, CHMP4C, RNF216, KLF12,
FGFR1OP2, HOXD12, GIPC1, STARD3, GLT8D2, MAST3, UBR3, NECTIN3, H1-3, SLC9A9, ATP2A2, ABCD2, PRSS36, LMTK2, PRKCB, GNL1, RPS6KA3, TNFRSF18, SPTAN1, DMTN, ZNF143, GPR87, RNF126, PGM2L1, EPOP,
ZDHHC8, COMMD3, TTC13, SNX13, FBXO22, FBXL2, WDR12, CYB5D1, MRPL40, SOAT2, POLR2G, CDC40, TTC23, PSMD2, TMEM45A, EPB41L2, PEX26, SLC30A8, SFXN3, MRAS, PCLO, CCIN, DMGDH, E2F8, DR1,
CELSR2, STAT4, HERC3, RASSF3, ZNF239, ARFIP1, RASGEF1B, ARL6IP5, SMTNL1, GPR26, RBP2, UBE4B, RB1, ATP6V1G2, ARNT2, ARHGAP20, UBTD2, TRIM2, FAM228A, CTNNA2, WHR1, ZDHHC16, UBE2E1, LY6E, ACAP3,
VGF, PUDP, TTC7A, PROCR, PGK1, XPO5, LRP11, CREG2, DLGAP3, PADI3, VGLL4, ATP8B2, ZNF507, CORO1B, SEC11A, CAMTA2, SELENOK, FMR1, MFAP1, VIRMA, CDC27, DCTN3, QTMAN, YTHDF1, TYK2,
RASAL2, KLF10, PGBD5, SGSM3, SV2B, HECW2, CAP2, MBOAT2, LOC100129520, SNUPN, SPPL2C, CABIN1, RNF169, SAE1, KRT34, CBX6, HSPA2, IRF2, ZGPAT, VPS45, FADD, FAAH, MYBPHL, KLHDC1, ENPP2,
SLC4A11, MAP6, POLR3G, DHH, RNF214, IGFN1, VPS8, ATG4C, ADAM15, LRRTM3, C5orf34, PCDHB4, KLK9, MAGI3, RAD51C, TG, DENND4A, CFAP36, DPP8, POLB, TRIM11, EXT2, MDH1, NRN1, IGFBP6,
RIMBP2, AFAP1L1, PRSS33, MAPK4, SEC23IP, DDX46, GRIA3, KLHL2, PRM3, FYRD1, LAMP5, CWC27, TRAPPC11, CD36, MLIP, DCTN6, SRPK1, WEE1, RTBDN, ATXN3, ZWINT, NUBP1, PIP4K2A, LTK, CAPZB,
FPGT, MIER2, SHROOM2, FBXO34, SLX4, DCAF5, RNF4, ADRA1D, IPO7, MAGI2, OVOS2P, KAT2A, ZNF416, NALCN, SH2D4B, EFHD2, PPIC, SLC35G6, CKAP5, ARL15, CCR9, UNC13A, DEFB116, NCOR2, TRAPPC6A,
HAO2, CGGBP1, ADAP1, NIPA2, UQCC4, PUSL1, CDH12, SLC30A4, C11orf68, DGKI, TREM1, TADA1, FHOD3, VPS26C, LRRC57, IFT70B, PCID2, JSRP1, RRAGD, NKAPL, PDAP1, RBM7, PDLIM7, EVC, MTFR1L,
ZNF260, TAF2, CYP11A1, WBP11, CDCA8, RAD52, SPEG, KIF3B, WDR26, HCFC2, ADCY2, TIPE2, SIDT1, SMIM7, HEG1, ACVR1C, SRM, GRAMD1B, ADNP, UBE2D1, CCDC9, RAB3GAP2, TSPAN5, TMEM38A, NME7,
CEBPD, ZBED3, RBM34, FOXC1, KALRN, WSB2, MGST2, IER5L, MIB1, SRSF6, DPF1, GBP5, HACE1, ITSN2, COL19A1, ATP6V0C, MAT2B, PSMB10, WWC1, CCDC88A, TMEM215, RAP1GAP2, DUSP18, SRPX, DPP9,
NLGN1, KIAA0319, SEPHS2, PACS1, EVI5, SUSD4, TRMT61A, FSTL4, CASP16P, MEDAG, ST6GAL2, TMEM132D, RGS20, DLG3, RAB7A, XRCC4, FAM110D, GRK6, CUL9, NEURL1, STK38, KLHL41, MMP17, IFRD1, NUFIP2,
TYROBP, CNKSR2, INTS15, PLXND1, VPS13A, SAFB, PDE8B, PCDHA6, CYB561, MBD1, TNFAIP6, POP1, BAZ2A, CCNT1, TMEM222, OSBPL8, HYKK, UBN1, KDELR1, KCNQ5, DOLPP1, CDK7, NNMT, ITPKA, LIMCH1,
TM9SF3, EPHX4, SCUBE1, PRDM15, EIF2B1, ZNF770, WNT10A, TRIM54, SETD2, DPY30, YWHAH, GAL3ST4, ROBO2, DLG4, C1R, FKRP, TMEM116, TBC1D30, LRRC73, TMEM196, HOXC12, RPE, ZNF688, SLC50A1, HHIPL1,
MPHOSPH9, SOST, CDK1, GMEB2, WASF2, TXNDC2, OCIAD2, INSM2, TCAF2, MYSM1, CTDP1, PGBDF, KLHL28, LRRC41, SEL1L3, SEMA3G, JAK2, TMEM68, LRFN5, AMDHD1, PPP4R2, CA11, OR56A3, OSCP1, CADM2,
GADD45A, SUSD5, GINS1, KBTBD12, EID2, UBE2E2, USP31, ORC6, ZNF471, CTSK, FUT1, ZNF668, TGFBR3, SIRPA, PRRG3, CIT, RTL6, PTPRJ, ACOT9, BAIAP2L2, RNF114, PRKD2, EPOR, DHRS3, ARL16,
SSU72

Low expression (709):
OR1N2, TULP4, MALL, ZBTB14, IZUMO3, IGF2, ASPN, LRRC52, CD81, PBX1, HOPX, EMC9, NR4A2, ADCY8, DSCAM, GLTP, NR2E3, TRPM3, A2M, CATSPERG, SPMIP9, CHST2, DPH6, CATSPERB, ATP5PF,
TMEM225, CPT1A, CEP70, GLO1, LAT, IQCF1, SOX10, LMX1B, LMO1, SLC18A1, ZNF219, QKI, BCAN, NELL1, SLC6A3, FAM76B, DENND5A, NFYC, STK32A, SLC34A3, GPX7, TACR3, EPGN, HAND1, PHGDH,
MKRN1, SCN9A, OR6S1, TSHB, CTLA4, SEMA3B, IRAG1, RYR3, SLC67A1, FGFR4, OR4C3, OPTN, MPDU1, AK8, WDR86, VAV1, PEG3, UNC93A, CCDC137, PICALM, CLPTM1L, YTHDF2, CLDN7, RHOG, PRRC2C,
TGFB3, SLC36A4, SCYL1, FLNA, HEPACAM, KIF5B, TMPRSS11D, NFIL3, HCAR2, FNTA, PIGP, RXRB, SLC6A4, AWAT1, SEMA6D, WSCD1, PDE9A, CASQ1, CTPS1, PLP1, SRSF2, MAD1L1, BTG1, INTS9, CFDP1,
CYP26B1, APOBEC3B, FEZ1, COLEC10, PACS2, TPPP3, CD248, PACSIN2, SLC4A8, CORO1C, GRIK1, QDPR, TBC1D4, NDRG1, ATP5F1A, SLC22A6, FGF20, PTDSS2, TRAPPC3L, MYBL1, AMN, CD99L2, EMG1, SEMA4G, MUSTN1,
IL27RA, CLDN5, NDUFAF1, RPL14, BSG, KLKB1, TRAP1, MKI67, EBF3, LEFTY2, ASTL, CDHR4, KRT25, TMEM236, PDGFRB, DPM3, CXCL10, CDK20, PLEKHG3, CARHSP1, SEMA6A, CLIC6, MGAT1, ZNRD2, CRELD1,
GADD45G, SLC29A1, ARRDC3, ATP11A, GALR1, DNAH7, PIPOX, CFAP65, GPHN, ADAMTS1, TSPAN2, BTD, MAGEH1, DTL, GKAP1, G3BP1, SLC19A1, LAMP1, SLC17A6, CERS2, SLC7A5, OLIG1, NGFR, MTRR, BCAS1,
ZNF496, CENPF, SLC38A1, OSBPL9, RET, CDS2, RAB3IL1, YDJC, FBLN1, MAGEL2, MAP4K4, UMOD, ALKBH3, EFHD1, B4GALT4, NDUFV3, AMIGO2, TMEM63A, KRT40, PNMA8B, C1QL2, MAGED1, TCF7L2, CGRRF1, NFE2L3,
S100A16, TMEM242, GPRC5B, CCNK, DAAM2, CLOCK, SLCO3A1, PRSS37, CEP120, CNPY1, DIP2A, DUSP11, SLC9A7, SIRT2, LCN9, CFAP206, SLC4A2, ZNF423, RFK, TSPO, SPAG1, ECE2, MFSD6L, GEN1, DDX39A,
SDR39U1, CCDC6, DNAJC16, DCN, BCS1L, SMIM20, OS9, TBKBP1, CDH2, GJC3, RASGRF1, DKK1, GABRP, JUN, SMTN, SLC5A3, IL17RB, PDK4, POFUT2, PLA2G12A, GPR137, GABARAP, GARS1, CSRP1, MYL6,
GALNT1, MBD5, IGSF10, CLDN1, TTYH2, NTS, NEU4, FASN, RCL1, MMP8, UBQLNL, ANKRD65, CFI, HIGD1A, WDR55, MBP, ITSN1, EMP1, RNF152, STEAP4, RPS24, SLC25A3, GATM, PALLD, GJA1,
AGAP3, HMGCS2, SERPING1, MAP2K6, ELAVL3, GLUL, ENDOD1, UBE2L3, TUBB3, LGALS8, OR4M1, ABHD14B, SLC6A9, LMBR1L, ARPC1B, NRSN2, RPS7, KCNJ16, ARHGEF10, CA2, HBEGF, SLC23A2, TMEM50B, ABAT, CTSV,
APEH, MTSS2, MLANA, CLDN22, ST8SIA4, NIPSNAP1, IZUMO1, MAP1B, PTGDS, EML6, MAG, LGMN, RASSF2, SERPINA5, TECR, CNDP1, ANKRD60, MAGEE2, SHCBP1L, IL18RAP, KNL1, UGT2B28, SLC6A12, PLCD1, BCAT1,
BLMH, GRIN2D, TOB1, KLF7, COL6A1, ANXA9, ANXA2, CAV1, ZNF263, PFKFB1, INSIG1, DNALI1, STARD5, ETS1, GFRA1, PI4K2B, ACCS, SLC2A5, ALKBH1, GSDME, PLEKHH1, MORF4L2, AMPD3, NGDN, NDUFS8,
GPC4, LRIG1, SNAP47, PLLP, SERPINB2, SREBF1, FGFR2, ELMOD3, NPBWR1, IRF1, PNPO, NRF1, MRPS22, PICK1, CD63, ORMDL3, NDRG2, DIPK1C, FGFR1, ALDH2, PAPOLA, ANK1, CCNA1, CDH17, OLFML1,
CHCHD2, GLRA2, PNCK, SLC25A11, DPYSL3, FHL1, FZD8, SLC4A4, APP, KCTD5, RNASET2, ENTREP1, MNS1, TMEM184B, FRMD4B, MAGED2, MDC1, CRAT, CA14, POLR2M, CYP7A1, KCNJ13, TRIM59, ITGB1BP1, OVCH2,
ATP5F1C, MOBP, CLIC4, LRRC45, DLL4, TMLHE, SLC24A5, SLC2A1, SPARC, PRKAB1, ALDOC, UNC80, JARID2, SUCLA2, GPR63, CRYAB, GLYR1, CLDN2, ADCY7, GDF11, SLCO1A2, VDAC3, MRPL39, UCKL1, FSTL1,
MICU2, ZNF717, STOM, IGFBP3, RSAD2, PTPN18, AP2A1, RASGRP3, PLSCR4, TAS2R42, ZBTB20, JUNB, HCRTR2, CGNL1, TAS2R7, MRPL20, MMP28, RPS6KB1, RIOK1, CD74, TMX1, ETV3, IL21, COPB2, SCARB2,
ADORA2A, MAPK9, UGT8, PLA2G4A, ATF3, LRP5, ALDH1L1, TDRD1, CLDN10, ABCA9, OSR2, CENPQ, ADAM30, SLAIN2, TEAD2, PCDHGC4, CALB2, ITGB6, PLA2G7, ENKD1, SERINC5, SYT10, HSPH1, GNG3, ABCC2,
SASS6, RER1, LVRN, DBI, NOL7, NID2, SPAST, C5, NOP56, FRMD4A, RIMOC1, RALGDS, RCAN3, HTR2C, ILK, NMNAT2, ASPA, SLC44A1, NIPSNAP3A, DNER, CBLIF, USO1, MKLN1, MOG, TANC1,
CCL19, IFRD2, FH, WWTR1, SCAF11, ANKRD10, FADS1, NAE1, ETFA, CA9, B3GALT5, TMEM163, DCTD, PLXNC1, CCP110, REC8, MS4A3, SELENOP, IDH3A, INPP4B, PAGR1, VWA1, TMEM219, CHRM5, FGD6,
KLHL24, TMEM9, RCBTB2, TRHR, UQCRC1, DSG3, TM2D3, MAP7D1, PRC1, PMP22, MR1, SFPQ, MRPS31, LRRC69, OPALIN, OPN1SW, DLK1, SOX13, EEIG1, CDH3, WDR41, SUV39H2, COLEC11, AHCY, CLDN11,
MEP1B, ARPC2, LRRC42, AQP4, YWHAQ, PNOC, SPO11, CIDEA, CMTM5, AMDHD2, LRRIQ4, RHOBTB3, CISD2, PYCR3, FBXO5, HCRTR1, RAD21, RGS5, TMEM106C, CBX3, IRAK1, LHX5, HSF5, ISOC1, ADAMTS2,
CRB1, STPG4, FBXL13, WIF1, VIM, TSHZ2, SCML4, SMS, FAM162A, ITPR2, NEFH, MGP, GGN, RNF213, HNRNPD, MBTD1, RAB30, CLDND2, MAP3K4, LMO2, NAGA, HOXB13, PRDM5, DEGS2, CYP51A1,
RTEL1, NCOA4, PARVG, DONSON, DGKA, ELMO1, CNTFR, NOTO, ERGIC1, ANKH, PELO, WSB1, DDR2, KRT8, CNN3, RBM4, GRB10, RPL8, ZDHHC20, PUM3, ACSM2A, PDGFRA, SAMSN1, GAB1, ECI2,
ESYT1, RPSA, GAS6, ATP13A5, BAIAP3, RPL7A, RANBP6, NUBPL, COL5A2, PCYT2, CRYBG3, LPAR1, RAB3GAP1, OPTC, TPT1, DENND2B, DCAF11, PLXDC2, PAIP2B, WDR46, POU2AF1, C2CD2, STX18, MYO1C, AAMDC,
AGPAT5, SLC24A1, NUCB1, CIAO1, LRSAM1, IRX4, ERICH6, SLC35A5, CAPN13, RBM6, CDKN2D, KCTD9, SHISAL1, NR3C2, ORC3, BCAP31, LDLR, ALDH5A1, SHISA6, GJD4, CREB5, MROH7, CAPZA1, CCDC122, SPOCK2,
MSMO1, IGDCC4, GSK3B, BFSP2, HS6ST2, NFX1, GFAP, RPL13, ID1, TRPC4AP, CD5L, PTGER1, ZEB1, NEK3, VTN, EPB41L1, MPND, IL17RC, IRF6, SLC18A2, HSPA5, GET1, CACHD1, PRR23A, DPP6,
CRTC3, GTF2IRD1, TBC1D12, HGH1, TTLL6, HLA-DQA1, AP5B1, ADGRG6, GJB6
